# regulation of potassium ion transmembrane transport

Organism: Xenopus tropicalis
Source: Gene Ontology annotations
Aspect: biological process
Evidence codes: IBA biological aspect of ancestor; IEA electronic annotation

Any process that modulates the frequency, rate or extent of potassium ion transmembrane transport.

Genes annotated directly (2):
- kcns1 (potassium voltage-gated channel, modifier subfamily S, member 1): acts upstream of or within, IEA
- kcns2 (potassium voltage-gated channel modifier subfamily S member 2): acts upstream of or within, IEA

Genes annotated directly: involved in, IBA (10):
kcnab3, dpp6, kcnab1, kcnip4, kcnip1, kcnip2, dpp10, kcnip3, kcnab2, LOC100493708

Further genes annotated to more specific terms (5):
- wnk3 (WNK lysine deficient protein kinase 3)
- wnk1 (WNK lysine deficient protein kinase 1)
- kcnrg (potassium channel regulator)
- wnk4 (WNK lysine deficient protein kinase 4)
- wnk2 (WNK lysine deficient protein kinase 2)

Identifier: GO:1901379
Synonyms: regulation of potassium ion membrane transport
Parent terms: is a regulation of potassium ion transport; is a regulation of monoatomic cation transmembrane transport
Regulates: regulates potassium ion transmembrane transport
Child terms with annotated genes: negative regulation of potassium ion transmembrane transport (1); positive regulation of potassium ion transmembrane transport (4); regulation of potassium ion import (4)
